Organism: Saccharomyces cerevisiae S288C
Source: Alliance of Genome Resources disease annotations
Evidence codes: IEA electronic annotation

Associated genes (3):
- PMT2 (dolichyl-phosphate-mannose-protein mannosyltransferase PMT2): implicated via orthology, IEA based on POMT2 (Hsa)
- PMT3 (dolichyl-phosphate-mannose-protein mannosyltransferase PMT3): implicated via orthology, IEA based on POMT2 (Hsa)
- PMT6 (dolichyl-phosphate-mannose-protein mannosyltransferase PMT6): implicated via orthology, IEA based on POMT2 (Hsa)

Disease: congenital muscular dystrophy-dystroglycanopathy type A2
A congenital muscular dystrophy-dystroglycanopathy type A that has material basis in homozygous or compound heterozygous mutation in POMT2 on 14q24.3.
Identifier: DOID:0111240
Synonyms: congenital muscular dystrophy-dystroglycanopathy with brain and eye anomalies, type A2; MDDGA2; muscular dystrophy-dystroglycanopathy (congenital with brain and eye anomalies), type A, 2; Walker-Warburg syndrome or muscle-eye-brain disease, POMT2-related
Parent terms: is a congenital muscular dystrophy-dystroglycanopathy type A
